Set: targeting
Species: Homo sapiens
Database: Harmonizome dataset Phosphosite Textmining Biological Term Annotations
Set type: biological term
Association: protein-biological term associations by occurrence of biological term in abstracts of publications describing phosphosite on protein
Measurement: association by text-mining

Genes (386):
ABL1 ACACA ADAM22 ADD1 ADD3 ADORA2A ADRB1 AGA AICDA AKT1 AKT1S1 AKT2 ANKRD28 AP2B1 APC APP AQP2 AQP4 AQP5 AR ARHGEF4 ARHGEF7 ARRB1 ATF1 ATF2
ATM ATP5PD ATR ATXN1 AURKA AURKB AVPR2 BAD BARD1 BCAR1 BCL2 BCL2L11 BIRC5 BLVRA BMF BRAF BRCA1 BRSK2 BTK CACNB2 CACNG2 CAMK2A CAMK2B CAMKK2 CASQ1
CASR CAV1 CAV2 CAVIN1 CBL CBX5 CCDC6 CCKAR CCKBR CCNB1 CCND1 CCNH CD1D CDC20 CDC25A CDC25C CDC5L CDCA2 CDCA8 CDH5 CDK1 CDK16 CDK2 CDK6 CDKN1A
CDKN1B CDKN1C CEACAM1 CEBPA CENPA CENPU CFL1 CFLAR CHEK1 CHEK2 CHUK CIITA CLDN2 CLDN5 CNN3 CORO7 CREB1 CRK CSF1R CSF3R CTNNB1 CTTN CYCS CYP1A1 CYP2E1
CYP3A4 CYTH3 DAG1 DCLRE1C DCTN1 DCX DEF6 DGKA DLG1 DNM1L DNM2 DNMT1 DOCK1 DOK1 DPYSL2 DUSP12 DYNLT1 ECT2 EGFR EIF2AK2 EIF2S1 EIF4EBP1 ELAVL1 ELK1 ELK3
ELMO1 EMD EPB41 EPHA8 EPHB1 ERBB2 ERBB3 ESR1 ETS1 ETS2 F3 FAS FBXL2 FBXW5 FEN1 FGF2 FGFR1 FLNA FLT3 FOS FOXO1 FOXO3 FOXO4 FYN GAB1
GATA1 GIT1 GJA1 GLI1 GMNN GPSM2 GRIA1 GRIA2 GRIA4 GRIK2 GRIN2B GRM5 GSK3A GSK3B GSTA4 GYS1 H2AC13 H2AX H3C1 HCLS1 HDAC7 HMGN1 HNRNPK HTT IKBKB
IKZF1 IL6ST INCENP INPPL1 IRF2BP2 IRF3 IRF7 ITGB1 ITGB4 ITPKA JAK1 JAK2 JDP2 JUN JUND KCNAB2 KCNK3 KCNK9 KCNQ2 KDR KIF13B KIF2C KIT KLF5 LCK
LEMD3 LIG1 LIPE LMTK1 LPCAT1 LPXN LRRK2 LTB4R MAP2K1 MAP2K2 MAP2K4 MAP3K5 MAP3K7 MAPK1 MAPK14 MAPK3 MAPK7 MAPK8 MAPT MBP MCL1 MCTS1 MDM4 MET MITF
MMP14 MTMR2 MTOR MUC1 MYB MYC MYL12B MYL9 MYLK MYOM2 NCOA2 NCOA3 NDEL1 NEDD1 NEFL NF2 NFATC2 NFATC4 NFKB1 NFKB2 NFKBIA NOS1 NOS3 NPHP1 NPM1
NR4A1 NRIP1 NTRK1 NUSAP1 OCLN OPRD1 OPTN PAK1 PAK4 PDE4A PDE4B PDE4D PDGFRB PDHA1 PDPK1 PECAM1 PFN1 PGR PIAS2 PIK3R1 PIN1 PIP5K1C PITPNB PITPNM1 PLCG1
PLCG2 PLD2 PLEKHG5 PLK1 PLN POLR2A PPARG PPARGC1A PPP1CA PPP1R12A PPP1R14A PPP1R14B PPP1R1B PPP1R3C PPP1R3F PPP2R5D PREX1 PRKAA1 PRKAA2 PRKAR2A PRKCA PRKCD PRKCE PRKCQ PRKCZ
PRKDC PSIP1 PTEN PTK2 PTK2B PTPN6 PTPN7 PTTG1 PTTG1IP PXN PYGB RAB24 RAC1 RAD52 RAF1 RANBP3 RARA RB1 RBM4 RELA RGS16 RHBG RHOU RPS6 RPS6KA1
RPS6KB1 RPTOR RUNX1 RYR2 SAMHD1 SCN2A SGK1 SGK3 SKAP2 SLC12A3 SLC12A5 SLC14A2 SLC2A4 SLC4A1 SLC6A12 SMAD2 SMAD3 SMC1A SMPD1 SNCA SNTA1 SNX18 SP1 SPAG5 SPHK1
SQSTM1 SRC SRSF5 SSTR2 STAR STAT1 STAT3 STAT5A STAT6 STK11 STK38 STMN1 SYK TACC3 TBC1D4 TCF7L2 TLK1 TNIK TP53 TP53BP1 TRHR TRPC3 TSC2 TTC5 TTK
USO1 VASP VHL VIM YBX1 YES1 YWHAB YWHAZ ZAP70 ZC3HC1 ZFP36L1
